Organism: Rattus norvegicus
Source: PANTHER Pathway, Enrichment Map gene sets
Note: members projected from human orthologs

Genes (114):
Cdh1 Ptgs2 Bad Braf Yes1 Cck Akt1 Map2k4 Nfatc2 Bcar1 Mapk9 Mef2c Rps6ka1 Gast Prkca Gsk3b Lyn Egr1 Arrb2 Jun Araf Snai1 Srf Raf1 Prkcq
Prkd2 Map2k1 Map3k14 Mef2d Map2k6 Gnb1 Prkcd Ctnnb1 Hbegf Plau Nos1 Irs1 Cckbr Ywhab Rps6 Pla2g4a Bcl2l1 Adcy1 Sp1 Mmp3 Pik3r1 Rac1 Prkcb Prkce Crk
Tpcn1 Rhoa Jak2 Bax Pparg Ptpn11 Akap1 Clu Traf6 Map3k11 Tcf4 Mapk1 Mapk10 Creb1 Itgav Map2k2 Mapk14 Plcg1 Eif4ebp1 Cd38 Stat3 Odc1 Shc1 Elk1 Foxo1
Map2k5 Elavl1 Ppp3ca Ptk2 Itpr1 Pdpk1 Grb2 Prkch Arhgef28 Pik3cb Ptk2b Ier3 Sos1 Akt1s1 Atf2 Fos Sp3 Mapk8 Camk4 Hdac7 Src Itgb1 Hspb1 Eif4e Nr2c2
Slc18a2 Prkaca Mapk3 Gucy2e Pak1 Pxn Casp3 Bcl2 Foxo3 Prkacb Elk4 Prkd1 Rps6ka3 Nfkbia

Pathway: Gastrin_CCK2R_240212
Identifier: P06959
